dermatitis herpetiformis
Homo sapiens, Alliance of Genome Resources disease annotations

Rare, chronic, papulo-vesicular disease characterized by an intensely pruritic eruption consisting of various combinations of symmetrical, erythematous, papular, vesicular, or bullous lesions. The disease is strongly associated with the presence of HLA-B8 and HLA-DR3 antigens. A variety of different autoantibodies has been detected in small numbers in patients with dermatitis herpetiformis.

Identifier: DOID:8505
Synonyms: dermatosis herpetiformis; Duhring's disease; Duhring disease
Parent terms: is a autoimmune disease of skin and connective tissue; is a vesiculobullous skin disease
Evidence codes: IAGP association of genotype and phenotype; IDA direct assay; IEP expression pattern

Associated genes (4):
- ELN (elastin): implicated, IDA PMID:8256113
- LTA (lymphotoxin alpha): implicated, IAGP PMID:7914110
- TNF (tumor necrosis factor): implicated, IAGP PMID:7914110
- VEGFA (vascular endothelial growth factor A): marker, IEP PMID:7738351
